cholesterol-5,6-oxide hydrolase activity
Gallus gallus, Gene Ontology annotations

Catalysis of the reactions: 5,6alpha-epoxy-5alpha-cholestan-3beta-ol + H2O = cholestane-3beta-5alpha,6beta-triol, and 5,6beta-epoxy-5beta-cholestan-3beta-ol + H2O = cholestane-3beta-5alpha,6beta-triol.

Identifier: GO:0033963
Parent terms: is a ether hydrolase activity
Aspect: molecular function
Evidence codes: IEA electronic annotation

Genes annotated directly (1):
- DHCR7 (7-dehydrocholesterol reductase): enables, IEA
